Transcription factor: mau-2 (Maternal uncoordinated protein 2)
Species: Caenorhabditis elegans
Database: TransmiR v3, ChIP-seq

Level 1: binding at a predicted promoter (4):
cel-mir-239a cel-mir-51 cel-mir-249 cel-mir-52
